oxidoreductase activity, acting on paired donors, with incorporation or reduction of molecular oxygen, another compound as one donor, and incorporation of one atom of oxygen
Mus musculus, Gene Ontology annotations

Catalysis of an oxidation-reduction (redox) reaction in which hydrogen or electrons are transferred from each of two donors, and one atom of oxygen is incorporated into one donor.

Identifier: GO:0016716
Parent terms: is a monooxygenase activity; is a oxidoreductase activity, acting on paired donors, with incorporation or reduction of molecular oxygen
Child terms with annotated genes: C-4 methylsterol oxidase activity (3); tyrosinase activity (2); CMP-N-acetylneuraminate monooxygenase activity (1); cholesterol 26-hydroxylase activity (1); fatty acid 2-hydroxylase activity (1); sphingolipid C4-monooxygenase activity (1)
Aspect: molecular function
Evidence codes: IDA direct assay; IEA electronic annotation; ISO sequence orthology

Genes annotated directly (1):
- Cyp27a1 (cytochrome P450, family 27, subfamily a, polypeptide 1): enables, IDA (has input 7-ketocholesterol; has output (25R)-3beta,26-dihydroxycholest-5-en-7-one; part of positive regulation of smoothened signaling pathway) PMID:30340023; IEA; ISO

Further genes annotated to more specific terms (8):
- Ch25h (cholesterol 25-hydroxylase)
- Cmah (cytidine monophospho-N-acetylneuraminic acid hydroxylase)
- Degs2 (delta 4-desaturase, sphingolipid 2)
- Fa2h (fatty acid 2-hydroxylase)
- Faxdc2 (fatty acid hydroxylase domain containing 2)
- Msmo1 (methylsterol monoxygenase 1)
- Tyr (tyrosinase)
- Tyrp1 (tyrosinase-related protein 1)
